Organism: Rattus norvegicus
Source: miRDB v6.0
Method: targets predicted by MirTarget, scored from 50 to 100; a score above 80 is most likely real

Predicted targets, score 80 to 90 (132):
- Abcb9 (ATP binding cassette subfamily B member 9)
- Abhd17b (abhydrolase domain containing 17B, depalmitoylase)
- Acly (ATP citrate lyase)
- Acss3 (acyl-CoA synthetase short-chain family member 3)
- Adamts10 (ADAM metallopeptidase with thrombospondin type 1 motif, 10)
- Ak2 (adenylate kinase 2)
- Akirin1 (akirin 1)
- Apobec3 (apolipoprotein B mRNA editing enzyme catalytic subunit 3)
- Aqp11 (aquaporin 11)
- Arhgef37 (Rho guanine nucleotide exchange factor 37)
- B4galt3 (beta-1,4-galactosyltransferase 3)
- Bex3 (brain expressed X-linked 3)
- Bltp1 (bridge-like lipid transfer protein family member 1)
- Brsk1 (BR serine/threonine kinase 1)
- C2h1orf52 (similar to human chromosome 1 open reading frame 52)
- Capn15 (calpain 15)
- Cblb (Cbl proto-oncogene B)
- Ccnj (cyclin J)
- Cdh11 (cadherin 11)
- Chka (choline kinase alpha)
- Cipc (CLOCK-interacting pacemaker)
- Ckap4 (cytoskeleton-associated protein 4)
- Clk2 (CDC-like kinase 2)
- Cnot1 (CCR4-NOT transcription complex, subunit 1)
- Cnrip1 (cannabinoid receptor interacting protein 1)
- Cpne8 (copine 8)
- Csf1 (colony stimulating factor 1)
- Dcdc2a (doublecortin domain containing 2a)
- Dclk1 (doublecortin-like kinase 1)
- Dkk2 (dickkopf WNT signaling pathway inhibitor 2)
- Dnajc27 (DnaJ heat shock protein family (Hsp40) member C27)
- Evi5 (ecotropic viral integration site 5)
- Eya4 (EYA transcriptional coactivator and phosphatase 4)
- Fam133b (family with sequence similarity 133, member B)
- Fbxo9 (f-box protein 9)
- Flrt3 (fibronectin leucine rich transmembrane protein 3)
- Fndc8 (fibronectin type III domain containing 8)
- Foxo1 (forkhead box O1)
- Foxp4 (forkhead box P4)
- Frs3 (fibroblast growth factor receptor substrate 3)
- Fzd4 (frizzled class receptor 4)
- Gatc (glutamyl-tRNA amidotransferase subunit C)
- Gltp (glycolipid transfer protein)
- Gpc5 (glypican 5)
- Grb2 (growth factor receptor bound protein 2)
- Grin2d (glutamate ionotropic receptor NMDA type subunit 2D)
- Gspt1 (G1 to S phase transition 1)
- Gsta3 (glutathione S-transferase alpha 3)
- Hbegf (heparin-binding EGF-like growth factor)
- Hcn4 (hyperpolarization activated cyclic nucleotide-gated potassium channel 4)
- Hlx (H2.0-like homeobox)
- Ing5 (inhibitor of growth family, member 5)
- Insr (insulin receptor)
- Kcnk5 (potassium two pore domain channel subfamily K member 5)
- Kdm3a (lysine demethylase 3A)
- Klf3 (KLF transcription factor 3)
- Kmt5b (lysine methyltransferase 5B)
- Limk1 (LIM domain kinase 1)
- Lpcat2 (lysophosphatidylcholine acyltransferase 2)
- Mal2 (mal, T-cell differentiation protein 2)
- Mamdc4 (MAM domain containing 4)
- Map3k14 (mitogen-activated protein kinase kinase kinase 14)
- Matn3 (matrilin 3)
- Mdfi (MyoD family inhibitor)
- Myef2 (myelin expression factor 2)
- Myt1 (myelin transcription factor 1)
- Nap1l5 (nucleosome assembly protein 1-like 5)
- Ncald (neurocalcin delta)
- Nek6 (NIMA-related kinase 6)
- Neurl4 (neuralized E3 ubiquitin protein ligase 4)
- Nod2 (nucleotide-binding oligomerization domain containing 2)
- Nova1 (NOVA alternative splicing regulator 1)
- Npepps (aminopeptidase puromycin sensitive)
- Nr1d2 (nuclear receptor subfamily 1, group D, member 2)
- Optn (optineurin)
- Pank1 (pantothenate kinase 1)
- Pard6b (par-6 family cell polarity regulator beta)
- Pde8b (phosphodiesterase 8B)
- Pdgfra (platelet derived growth factor receptor alpha)
- Plcl2 (phospholipase C-like 2)
- Plcxd2 (phosphatidylinositol-specific phospholipase C, X domain containing 2)
- Plxnd1 (plexin D1)
- Poglut1 (protein O-glucosyltransferase 1)
- Pom121 (POM121 transmembrane nucleoporin)
- Ppif (peptidylprolyl isomerase F)
- Ppp1r1c (protein phosphatase 1, regulatory (inhibitor) subunit 1C)
- Ppp4r2 (protein phosphatase 4, regulatory subunit 2)
- Prkaa2 (protein kinase AMP-activated catalytic subunit alpha 2)
- Prkcb (protein kinase C, beta)
- Prr9 (proline rich 9)
- Psma1 (proteasome 20S subunit alpha 1)
- Rbfox1 (RNA binding fox-1 homolog 1)
- Rgs1 (regulator of G-protein signaling 1)
- Rgs8 (regulator of G-protein signaling 8)
- Rnf14 (ring finger protein 14)
- Ror1 (receptor tyrosine kinase-like orphan receptor 1)
- Rreb1 (ras responsive element binding protein 1)
- Satb2 (SATB homeobox 2)
- Sell (selectin L)
- Serpini1 (serpin family I member 1)
- Setd5 (SET domain containing 5)
- Sfrp1 (secreted frizzled-related protein 1)
- Sim1 (SIM bHLH transcription factor 1)
- Sorl1 (sortilin related receptor 1)
- Spry2 (sprouty RTK signaling antagonist 2)
- Stag1 (STAG1 cohesin complex component)
- Stk38 (serine/threonine kinase 38)
- Stk39 (serine threonine kinase 39)
- Stradb (STE20 related adaptor beta)
- Tfap2b (transcription factor AP-2 beta)
- Tmem177 (transmembrane protein 177)
- Tmem243 (transmembrane protein 243)
- Tnfrsf26 (tumor necrosis factor receptor superfamily, member 26)
- Tril (TLR4 interactor with leucine-rich repeats)
- Tspyl4 (TSPY-like 4)
- Uba6 (ubiquitin-like modifier activating enzyme 6)
- Ube2n (ubiquitin-conjugating enzyme E2N)
- Ube2v1 (ubiquitin conjugating enzyme E2 V1)
- Ubp1 (upstream binding protein 1)
- Unc13c (unc-13 homolog C)
- Usp25 (ubiquitin specific peptidase 25)
- Usp34 (ubiquitin specific peptidase 34)
- Usp42 (ubiquitin specific peptidase 42)
- Vdac3 (voltage-dependent anion channel 3)
- Vps13a (vacuolar protein sorting 13 homolog A)
- Vsig10 (V-set and immunoglobulin domain containing 10)
- Wdr37 (WD repeat domain 37)
- Wsb1 (WD repeat and SOCS box-containing 1)
- Xpnpep2 (X-prolyl aminopeptidase 2)
- Ywhaq (tyrosine 3-monooxygenase/tryptophan 5-monooxygenase activation protein, theta)
- Zbtb39 (zinc finger and BTB domain containing 39)
- Zfp189 (zinc finger protein 189)

Predicted targets, score 90 to 100 (108):
- Abhd17c (abhydrolase domain containing 17C, depalmitoylase)
- Acta2 (actin alpha 2, smooth muscle)
- Adam19 (ADAM metallopeptidase domain 19)
- Adcyap1r1 (ADCYAP receptor type I)
- Add1 (adducin 1)
- Adora2b (adenosine A2B receptor)
- Aff4 (ALF transcription elongation factor 4)
- Aldh5a1 (aldehyde dehydrogenase 5 family, member A1)
- Alkal2 (ALK and LTK ligand 2)
- Ankrd17 (ankyrin repeat domain 17)
- Ankrd42 (ankyrin repeat domain 42)
- Apaf1 (apoptotic peptidase activating factor 1)
- Appbp2 (amyloid beta precursor protein binding protein 2)
- Arfgef1 (ARF guanine nucleotide exchange factor 1)
- Arhgap1 (Rho GTPase activating protein 1)
- B3gnt7 (UDP-GlcNAc:betaGal beta-1,3-N-acetylglucosaminyltransferase 7)
- Btg2 (BTG anti-proliferation factor 2)
- C2cd2 (C2 calcium-dependent domain containing 2)
- Ccm2 (CCM2 scaffold protein)
- Ccnk (cyclin K)
- Cdip1 (cell death-inducing p53 target 1)
- Cds1 (CDP-diacylglycerol synthase 1)
- Crebrf (CREB3 regulatory factor)
- Cth (cystathionine gamma-lyase)
- Dcun1d4 (defective in cullin neddylation 1 domain containing 4)
- Dot1l (DOT1 like histone lysine methyltransferase)
- Dram2 (DNA damage regulated autophagy modulator 2)
- E2f7 (E2F transcription factor 7)
- Edrf1 (erythroid differentiation regulatory factor 1)
- Eef1akmt2 (EEF1A lysine methyltransferase 2)
- En2 (engrailed homeobox 2)
- Epb41l4a (erythrocyte membrane protein band 4.1 like 4A)
- Fam193b (family with sequence similarity 193, member B)
- Fam91a1 (family with sequence similarity 91, member A1)
- Fas (Fas cell surface death receptor)
- Fosb (FosB proto-oncogene, AP-1 transcription factor subunit)
- Gab1 (GRB2-associated binding protein 1)
- Gata2 (GATA binding protein 2)
- Gca (grancalcin)
- Gcc2 (GRIP and coiled-coil domain containing 2)
- Get1 (guided entry of tail-anchored proteins factor 1)
- Gosr2 (golgi SNAP receptor complex member 2)
- Gria4 (glutamate ionotropic receptor AMPA type subunit 4)
- Hyal4 (hyaluronidase 4)
- Kbtbd8 (kelch repeat and BTB domain containing 8)
- Kcna4 (potassium voltage-gated channel subfamily A member 4)
- Kcnk2 (potassium two pore domain channel subfamily K member 2)
- Kctd8 (potassium channel tetramerization domain containing 8)
- L2hgdh (L-2-hydroxyglutarate dehydrogenase)
- Lpar6 (lysophosphatidic acid receptor 6)
- Map1b (microtubule-associated protein 1B)
- Mier3 (MIER family member 3)
- Mknk2 (MAPK interacting serine/threonine kinase 2)
- Mmd (monocyte to macrophage differentiation-associated)
- Naa11 (N(alpha)-acetyltransferase 11, NatA catalytic subunit)
- Nabp1 (nucleic acid binding protein 1)
- Nav2 (neuron navigator 2)
- Nemp2 (nuclear envelope integral membrane protein 2)
- Nipal4 (NIPA-like domain containing 4)
- Nr2f6 (nuclear receptor subfamily 2, group F, member 6)
- Nrarp (Notch-regulated ankyrin repeat protein)
- Nufip1 (nuclear FMR1 interacting protein 1)
- Paqr9 (progestin and adipoQ receptor family member 9)
- Pax9 (paired box 9)
- Pdia5 (protein disulfide isomerase family A, member 5)
- Pds5b (PDS5 cohesin associated factor B)
- Peli2 (pellino E3 ubiquitin protein ligase family member 2)
- Pik3ca (phosphatidylinositol-4,5-bisphosphate 3-kinase, catalytic subunit alpha)
- Pkia (cAMP-dependent protein kinase inhibitor alpha)
- Pla2g6 (phospholipase A2 group VI)
- Plk2 (polo-like kinase 2)
- Pnkd (PNKD metallo-beta-lactamase domain containing)
- Pparg (peroxisome proliferator-activated receptor gamma)
- Ppp1cc (protein phosphatase 1 catalytic subunit gamma)
- Rbpms2 (RNA binding protein, mRNA processing factor 2)
- Retreg3 (reticulophagy regulator family member 3)
- Rnf139 (ring finger protein 139)
- Rpgrip1l (Rpgrip1-like)
- Runx1 (RUNX family transcription factor 1)
- Sema6d (semaphorin 6D)
- Slc25a25 (solute carrier family 25 member 25)
- Slc34a2 (solute carrier family 34 member 2)
- Slc35f1 (solute carrier family 35, member F1)
- Slc6a1 (solute carrier family 6 member 1)
- Slc7a11 (solute carrier family 7 member 11)
- Slitrk1 (SLIT and NTRK-like family, member 1)
- Spta1 (spectrin, alpha, erythrocytic 1)
- St14 (ST14 transmembrane serine protease matriptase)
- St6galnac3 (ST6 N-acetylgalactosaminide alpha-2,6-sialyltransferase 3)
- Szrd1 (SUZ RNA binding domain containing 1)
- Thrb (thyroid hormone receptor beta)
- Tlk2 (tousled-like kinase 2)
- Tmem170a (transmembrane protein 170A)
- Tnpo1 (transportin 1)
- Tnrc18 (trinucleotide repeat containing 18)
- Tor1b (torsin family 1, member B)
- Trappc8 (trafficking protein particle complex subunit 8)
- Trim23 (tripartite motif-containing 23)
- Trmt10c (tRNA methyltransferase 10C, mitochondrial RNase P subunit)
- Ugcg (UDP-glucose ceramide glucosyltransferase)
- Ugt2b7 (UDP glucuronosyltransferase family 2 member B7)
- Usp46 (ubiquitin specific peptidase 46)
- Utp23 (UTP23, small subunit processome component)
- Vav2 (vav guanine nucleotide exchange factor 2)
- Ypel2 (yippee-like 2)
- Zfp143 (zinc finger protein 143)
- Zhx1 (zinc fingers and homeoboxes 1)
- Zmat3 (zinc finger, matrin type 3)

Transcript models since retired from RefSeq, score 80 or more (1):
NM_001108631

microRNA: rno-miR-27b-3p
